Organism: Drosophila melanogaster
Source: FlyEnrichr library GO Biological Process 2018
Set type: genes annotated to a Gene Ontology biological process

Genes (48):
- Nrx-1 (Neurexin 1)
- Dysb (Dysbindin)
- Pka-R1 (Protein kinase, cAMP-dependent, regulatory subunit type 1)
- Sap47 (Synapse-associated protein 47kD)
- rg (rugose)
- pre-mod(mdg4)-AD (pre-mod(mdg4)-AD)
- Krn (Keren)
- Psn (Presenilin)
- mbm (mushroom body miniature)
- Nmdar1 (NMDA receptor 1)
- futsch (futsch)
- Syn (Synapsin)
- Dop1R1 (Dopamine 1-like receptor 1)
- amn (amnesiac)
- rut (rutabaga)
- Fmr1 (Fragile X messenger ribonucleoprotein 1)
- DopEcR (Dopamine/Ecdysteroid receptor)
- Orc3 (Origin recognition complex subunit 3)
- scb (scab)
- Fas2 (Fasciclin 2)
- AdoR (Adenosine receptor)
- drk (downstream of receptor kinase)
- shi (shibire)
- sra (sarah)
- Gad1 (Glutamic acid decarboxylase 1)
- Adf1 (Adh transcription factor 1)
- eas (easily shocked)
- Pka-C1 (Protein kinase, cAMP-dependent, catalytic subunit 1)
- mnb (minibrain)
- Blos1 (Biogenesis of lysosome-related organelles complex 1, subunit 1)
- Ent2 (Equilibrative nucleoside transporter 2)
- vn (vein)
- S6kII (Ribosomal protein S6 kinase II)
- spi (spitz)
- drl (derailed)
- trp (transient receptor potential)
- 14-3-3zeta (14-3-3zeta)
- tun (tungus)
- chico (chico)
- Shal (Shaker cognate l)
- Egfr (Epidermal growth factor receptor)
- gish (gilgamesh)
- prt (portabella)
- dnc (dunce)
- Pp1-87B (Protein phosphatase 1 at 87B)
- PQBP1 (Poly-glutamine tract binding protein 1)
- Nf1 (Neurofibromin 1)
- sgg (shaggy)

Gene list: associative learning (GO:0008306)
